Organism: Mus musculus
Source: Alliance of Genome Resources curated wild-type expression
Aspect: anatomical structure

Genes expressed here (74):
- Adamts10 (ADAM metallopeptidase with thrombospondin type 1 motif 10): (TS28, knock-in reporter) PMID:30201140
- Adamts18 (ADAM metallopeptidase with thrombospondin type 1 motif 18): (TS28, RT-PCR) PMID:27638769
- Adamts5 (ADAM metallopeptidase with thrombospondin type 1 motif 5): (TS28, knock-in reporter)
- Adamts9 (ADAM metallopeptidase with thrombospondin type 1 motif 9): (TS27, RNA in situ) PMID:27687499
- Adgre5 (adhesion G protein-coupled receptor E5): (TS28, knock-in reporter)
- Adipor2 (adiponectin receptor 2): (TS28, knock-in reporter)
- Aspn (asporin): (TS25, RNA in situ) PMID:11152695
- Axl (AXL receptor tyrosine kinase): (TS28, knock-in reporter)
- C1qtnf5 (C1q and tumor necrosis factor related protein 5): (TS28, RT-PCR) PMID:17122142
- Ccn2 (cellular communication network factor 2): (TS26, RNA in situ) PMID:12712324
- Cerk (ceramide kinase): (TS28, RT-PCR) PMID:23142158
- Cerkl (ceramide kinase-like): (TS28, RT-PCR) PMID:23142158
- Col12a1 (collagen, type XII, alpha 1): (TS24, immunohistochemistry) PMID:8334298; (TS28, immunohistochemistry) PMID:8334298
- Col1a1 (collagen, type I, alpha 1): (TS26, RNA in situ) PMID:8944545; (TS24, RNA in situ) PMID:8944545
- Col1a2 (collagen, type I, alpha 2): (TS26, RNA in situ) PMID:11180952; (TS24, RNA in situ) PMID:11180952; 1 more
- Col2a1 (collagen, type II, alpha 1): (TS26, RNA in situ) PMID:9112989; (TS25, RNA in situ) PMID:11527931; 2 more
- Col6a1 (collagen, type VI, alpha 1): (TS24, immunohistochemistry) PMID:8853993
- Ctsb (cathepsin B): (TS28, RNA in situ) PMID:21648018
- Ctsd (cathepsin D): (TS28, RNA in situ) PMID:21648018
- Fbn1 (fibrillin 1): (TS24, RNA in situ) PMID:7744963
- Fgfrl1 (fibroblast growth factor receptor-like 1): (TS26, RT-PCR) PMID:25172430
- Fzd1 (frizzled class receptor 1): (TS28, knock-in reporter)
- Fzd8 (frizzled class receptor 8): (TS28, knock-in reporter)
- Gabbr1 (gamma-aminobutyric acid type B receptor subunit 1): (TS28, knock-in reporter)
- Gatad1 (GATA zinc finger domain containing 1): (TS27, RNA in situ) PMID:12062807; (TS28, RNA in situ) PMID:12062807
- Grik5 (glutamate receptor, ionotropic, kainate 5 (gamma 2)): (TS28, knock-in reporter)
- Grk5 (G protein-coupled receptor kinase 5): (TS28, knock-in reporter)
- Gsk3b (glycogen synthase kinase 3 beta): (TS28, knock-in reporter)
- Gtf2ird1 (general transcription factor II I repeat domain-containing 1): (TS27, knock-in reporter) PMID:17239664
- Hsp90aa1 (heat shock protein 90, alpha (cytosolic), class A member 1): (TS24, RNA in situ) PMID:8974842
- Hsp90ab1 (heat shock protein 90 alpha (cytosolic), class B member 1): (TS24, RNA in situ) PMID:8974842
- Hspa8 (heat shock protein family A (Hsp70) member 8): (TS24, RNA in situ) PMID:8974842
- Igf2 (insulin-like growth factor 2): (TS27, RNA in situ) PMID:11180952; (TS26, RNA in situ) PMID:11180952; 1 more
- Kcnh5 (potassium voltage-gated channel, subfamily H (eag-related), member 5): (TS28, knock-in reporter)
- Lats2 (large tumor suppressor 2): (TS28, knock-in reporter)
- Lmbr1l (limb region 1 like): (TS28, knock-in reporter)
- Loxl3 (lysyl oxidase-like 3): (TS26, immunohistochemistry) PMID:26307084
- Ltbp2 (latent transforming growth factor beta binding protein 2): (TS28, immunohistochemistry) PMID:19361779
- Mapkapk2 (MAP kinase-activated protein kinase 2): (TS28, knock-in reporter)
- Matn4 (matrilin 4): (TS27, immunohistochemistry) PMID:11279097
- Mmp16 (matrix metallopeptidase 16): (TS28, knock-in reporter)
- Mtmr2 (myotubularin related protein 2): (TS28, knock-in reporter)
- Myh3 (myosin, heavy polypeptide 3, skeletal muscle, embryonic): (TS26, RT-PCR) PMID:25172430
- Myh7 (myosin, heavy polypeptide 7, cardiac muscle, beta): (TS26, RT-PCR) PMID:25172430
- Myh8 (myosin, heavy polypeptide 8, skeletal muscle, perinatal): (TS26, RT-PCR) PMID:25172430
- Myl1 (myosin, light polypeptide 1): (TS26, RT-PCR) PMID:25172430
- Myl2 (myosin, light polypeptide 2, regulatory, cardiac, slow): (TS26, RT-PCR) PMID:25172430
- Myl3 (myosin, light polypeptide 3): (TS26, RT-PCR) PMID:25172430
- Mylpf (myosin light chain, phosphorylatable, fast skeletal muscle): (TS26, RT-PCR) PMID:25172430
- Ppm1f (protein phosphatase 1F (PP2C domain containing)): (TS28, knock-in reporter)
- Ppm1g (protein phosphatase 1G (formerly 2C), magnesium-dependent, gamma isoform): (TS28, knock-in reporter)
- Psip1 (PC4 and SFRS1 interacting protein 1): (TS28, immunohistochemistry) PMID:16980622
- Rdh11 (retinol dehydrogenase 11): (TS28, RT-PCR) PMID:18326732
- Rgs4 (regulator of G-protein signaling 4): (TS28, knock-in reporter)
- Rho (rhodopsin): (TS28, RT-PCR) PMID:18326732
- Rpe65 (retinal pigment epithelium 65): (TS28, RT-PCR) PMID:18326732
- Rps9 (ribosomal protein S9): (TS26, RT-PCR) PMID:25172430
- Sema6c (sema domain, transmembrane domain (TM), and cytoplasmic domain, (semaphorin) 6C): (TS28, knock-in reporter)
- Serpinh1 (serine (or cysteine) peptidase inhibitor, clade H, member 1): (TS24, immunohistochemistry) PMID:8944545; (TS27, immunohistochemistry) PMID:8944545; 4 more
- Slc25a21 (solute carrier family 25 (mitochondrial oxodicarboxylate carrier), member 21): (TS28, RT-PCR) PMID:19825180
- Slc31a1 (solute carrier family 31, member 1): (TS28, RNA in situ) PMID:11391004
- Slc7a14 (solute carrier family 7 (cationic amino acid transporter, y+ system), member 14): (TS28, RT-PCR) PMID:24670872
- Slc9a6 (solute carrier family 9 (sodium/hydrogen exchanger), member 6): (TS28, knock-in reporter)
- Sparc (secreted acidic cysteine rich glycoprotein): (TS27, RNA in situ) PMID:11180952; (TS24, RNA in situ) PMID:11180952; 1 more
- Stat3 (signal transducer and activator of transcription 3): (TS27, RNA in situ) PMID:11180952; (TS24, RNA in situ) PMID:11180952; 1 more
- Tgfbi (transforming growth factor, beta induced): (TS24, RNA in situ) PMID:12963107; (TS26, RNA in situ) PMID:12963107; 2 more
- Tgfbr1 (transforming growth factor, beta receptor I): (TS28, knock-in reporter)
- Thbs4 (thrombospondin 4): (TS28, immunohistochemistry) PMID:17320079; (TS28, knock-in reporter); 1 more
- Tnmd (tenomodulin): (TS28, RNA in situ) PMID:12714610; (TS28, RT-PCR) PMID:12714610; 2 more
- Tubb3 (tubulin, beta 3 class III): (TS27, immunohistochemistry) PMID:17320079
- Veph1 (ventricular zone expressed PH domain-containing 1): (TS27, RT-PCR) PMID:15388229
- Wnt10a (WNT family member 10A): (TS24, RNA in situ) PMID:15226823
- Wnt4 (WNT family member 4): (TS26, RT-PCR) PMID:25172430
- Zfp354c (zinc finger protein 354C): (TS24, immunohistochemistry) PMID:12070276

Structure: sclera
Identifier: EMAPA:19027
Parent terms: part of eye
